Organism: Homo sapiens
Source: Rat Genome Database disease ontology annotations
Evidence codes: IAGP association of genotype and phenotype

Genes annotated directly (1):
- HARS1 (histidyl-tRNA synthetase 1): IAGP from OMIM; IAGP from ClinVar PMID:16199547; IAGP from ClinVar PMID:17576681; 8 more

Disease: Usher syndrome type 3B
An Usher syndrome type 3 that has material basis in homozygous mutation in the HARS gene on chromosome 5q31.
Identifier: DOID:0110842
Synonyms: USH3B; Usher Syndrome, Type IIIB
Parent terms: is a Usher syndrome type 3
